Phenotype: Bacterial meningitis
Species: Homo sapiens
Database: Human Phenotype Ontology gene annotations
Description: A meningitis caused by bacterial infection, with common causative organisms including Streptococcus pneumoniae, Neisseria meningitidis, and Haemophilus influenzae type b. A recurrent or invasive bacterial meningitis with encapsulated organisms can be a manifestation of unusual susceptibility to infection, particularly in antibody deficiencies, complement deficiencies, and asplenia.
Identifier: HP:5210217
Parent terms: is a Meningitis; is a Unusual bacterial infection
Child terms with annotated genes: Recurrent bacterial meningitis (3)

Genes with this phenotype in their diseases (1):
- IKBKG (inhibitor of nuclear factor kappa B kinase regulatory subunit gamma): ectodermal dysplasia and immunodeficiency 1 (OMIM:300291, 1/1)

Further genes annotated to more specific terms (2):
IL2RG C1QC
